# negative regulation of cardiac muscle cell contraction

Organism: Mus musculus
Source: Gene Ontology annotations
Aspect: biological process
Evidence codes: ISO sequence orthology

Any process that stops, prevents, or reduces the frequency, rate or extent of cardiac muscle cell contraction.

Genes annotated directly (1):
- Adcy10 (adenylate cyclase 10): involved in, ISO

Further genes annotated to more specific terms (1):
Bin1

Identifier: GO:0106135
Parent terms: is a negative regulation of cellular process; is a negative regulation of cardiac muscle contraction; is a regulation of cardiac muscle cell contraction
Regulates: negatively regulates cardiac muscle cell contraction
Child terms with annotated genes: negative regulation of ventricular cardiac muscle cell action potential (1)
